Gene list: H3K4me3 CH12.LX mm9 (part 2 of 2)
Species: Mus musculus
Database: Enrichr library ENCODE Histone Modifications 2015
Set type: genes marked by a histone modification in a cell type, from ChIP-seq
Resource: http://genome.ucsc.edu/ENCODE/downloads.html

Genes, continued:
Mcm4, Mcm8, Mcoln1, Mcoln3, Mcrs1, Mctp2, Mcub, Mdh1, Me2, Me3, Meak7, Med13l, Med16, Med17, Med19, Med20, Med21, Med22, Med25, Med26, Med29, Med8, Mef2a, Megf10, Meiob,
Meis3, Memo1, Met, Metap1d, Metrn, Mettl1, Mettl13, Mettl15, Mettl17, Mettl18, Mettl25, Mettl26, Mettl28, Mettl3, Mettl4, Mettl8, Mex3a, Mex3d, Mfap1b, Mfap3, Mfap3l, Mfn1, Mfsd6, Mfsd8, Mgmt,
Mgrn1, Mgst3, Mical1, Micos13, Micu3, Mid1ip1, Mier1, Miip, Mims1, Mims2, Mipep, Mir10b, Mir1197, Mir1199, Mir132, Mir142, Mir148a, Mir155, Mir17, Mir18, Mir191, Mir1932, Mir1949, Mir19a, Mir212,
Mir21a, Mir2861, Mir301b, Mir323, Mir330, Mir375, Mir3960, Mir423, Mir425, Mir5133, Mir5136, Mir673, Mir682, Mir692-1, Mir706, Mir707, Mir713, Mir762, Mir9-2, Mirt1, Mis18a, Miso1, Mitd1, Mitf, Mknk1,
Mlec, Mlh3, Mlkl, Mlst8, Mlx, Mlycd, Mmaa, Mmab, Mmgt1, Mmp28, Mms22l, Mmut, Mob2, Mob3c, Mocos, Mocs2, Mocs3, Mok, Morc2a, Mpc1, Mpi, Mplkip, Mpnd, Mpp3, Mpp7,
Mppe1, Mpst, Mpv17, Mpv17l2, Mpz, Mpzl1, Mpzl3, Mras, Mre11a, Mri1, Mrm2, Mrm3, Mroh1, Mroh8, Mrpl1, Mrpl12, Mrpl13, Mrpl14, Mrpl2, Mrpl20, Mrpl21, Mrpl27, Mrpl30, Mrpl32, Mrpl37,
Mrpl38, Mrpl39, Mrpl41, Mrpl46, Mrpl47, Mrpl48, Mrpl49, Mrpl50, Mrpl52, Mrpl53, Mrpl55, Mrpl58, Mrpl9, Mrps11, Mrps12, Mrps14, Mrps18c, Mrps27, Mrps7, Mrrf, Mrtfa, Mrtfb, Mrto4, Mms19, Msantd2,
Msh2, Msh3, Msi1, Msl1, Msl3l2, Msrb1, Msrb2, Msto1, Msx3, Mt2, Mtbp, Mtcp1, Mterf2, Mterf3, Mterf4, Mtf1, Mtg2, Mthfd2l, Mtmr10, Mtmr12, Mtmr2, Mtmr9, Mtnap1, Mtrex, Mtrf1l,
Mtrfr, Mtrr, Mtss2, Mturn, Mtx1, Mus81, Mutyh, Mvk, Mx2, Mxd1, Mxd4, Myadml2, Mybl1, Mycbp, Mycbpap, Mycl, Myl12a, Myl12b, Myl6, Mynn, Myo19, Myo1d, Myo6, Myo9a, Myo9b,
Myof, Mypop, Myzap, Mzf1, Mzt1, Mzt2, Naa35, Naa38, Naa50, Naaa, Nab2, Nacc1, Nacc2, Nadsyn1, Nae1, Nagk, Nagpa, Naip2, Naip5, Naip7, Napepld, Napsa, Nat10, Nat8f1, Nat9,
Naxd, Nbeal1, Ncapd3, Ncapg, Ncapg2, Ncdn, Nck1, Nckap1, Nckap5l, Ncln, Ncoa4, Ncoa7, Ncstn, Ndc80, Ndel1, Ndor1, Ndrg1, Ndrg2, Ndrg4, Ndufa1, Ndufa10, Ndufa11, Ndufa13, Ndufa2, Ndufa3,
Ndufa5, Ndufa6, Ndufa9, Ndufaf1, Ndufaf2, Ndufaf7, Ndufaf8, Ndufb2, Ndufb3, Ndufb5, Ndufb9, Ndufs1, Ndufs2, Ndufs3, Ndufs5, Ndufs6, Ndufs7, Ndufv1, Ndufv2, Neat1, Nectin1, Nectin2, Nedd4, Nedd8, Nedd9,
Neil2, Nek1, Nek11, Nek3, Nek4, Nek9, Nemf, Neo1, Neurl1a, Neurl2, Neurl4, Neurog1, Neurog3, Nf1, Nfatc2ip, Nfe2l1, Nfix, Nfkbib, Nfs1, Nfya, Ngdn, Ngrn, Nhej1, Nherf2, Nhlrc2,
Nhsl1, Nhsl3, Nicn1, Nid2, Nip7, Nipa2, Nipal1, Nipal3, Nipal4, Nit1, Nkapl, Nkrf, Nkx1-2, Nln, Nme5, Nme6, Nmral1, Nmt1, Nmt2, Nnt, Noa1, Noc4l, Nod1, Nol10, Nol8,
Nono, Nop14, Nop16, Nos2, Nosip, Noxo1, Npat, Npdc1, Nphp1, Nphp3, Nphp4, Npnt, Npr1, Nprl2, Nprl3, Npsr1, Nptxr, Nr1d2, Nr1h2, Nr2c1, Nradd, Nrgn, Nrtn, Nrxn2, Nsa2,
Nsdhl, Nsg2, Nsl1, Nsmce2, Nsrp1, Nsun3, Nsun5, Nsun7, Nt5c, Nt5c3, Nt5c3b, Nt5dc3, Nt5m, Ntan1, Ntaq1, Ntf5, Nthl1, Ntpcr, Nubp2, Nucb1, Nucleolin, Nudcd2, Nudt1, Nudt16, Nudt18,
Nudt22, Nudt8, Nudt9, Nuf2, Nufip1, Numb, Numbl, Nup133, Nup155, Nup188, Nup58, Nup62cl, Nup88, Nupr2, Nvl, Nxnl2, Nxt2, Oaz2, Ocln, Odad4, Ofd1, Oga, Ogfod2, Ogfod3, Ogg1,
Olfml2a, Olfml2b, Oosp1, Opa3, Opn3, Or10am5, Or2v1, Or6d12, Orai2, Orc1, Orc3, Orc4, Orc6, Ormdl1, Os9, Osbp, Osbpl6, Oscp1, Oser1, Osgep, Osgepl1, Osgin1, Osgin2, Osm, Otogl,
Otub1, Otud1, Oxld1, Oxr1, Oxsm, Oxsr1, P2rx3, P2rx4, P2rx5, P2ry12, P2ry14, P2ry2, P4ha2, P4ha3, P4hb, P4htm, Pabir1, Pabpc4, Pacrg, Pacs1, Paf1, Pafah1b3, Paics, Paip1, Pak1ip1,
Pak3, Pak6, Palb2, Pamr1, Paox, Pag1, Papss1, Papss2, Paqr4, Paqr5, Paqr7, Pard3b, Pard6a, Pard6b, Parg, Parp3, Parp4, Parp6, Particl, Patl1, Paxip1, Pbdc1, Pbx3, Pbx4, Pcbd2,
Pcbp4, Pcca, Pcdhb12, Pcdhb15, Pcdhga1, Pcdhgb8, Pcdhgc4, Pced1a, Pced1b, Pcgf1, Pcid2, Pcnp, Pcnt, Pcnx4, Pcsk7, Pcx, Pcyox1, Pcyt1a, Pdap1, Pdcd1, Pdcd10, Pdcd2, Pdcd6, Pdcd7, Pdcl3,
Pde6d, Pde7a, Pde7b, Pde8a, Pdf, Pdgfa, Pdlim7, Pdp1, Pdpr, Pdss1, Pdss2, Pdzd2, Pdzd4, Pear1, Pecr, Peg13, Peli3, Per1, Per2, Perp, Pet100, Pex11a, Pex11g, Pex3, Pex5,
Pfdn1, Pfdn2, Pfdn6, Pfkfb4, Pgap1, Pgap2, Pgap3, Pgbd1, Pigf, Pgghg, Pglyrp1, Pgm2l1, Pgm3, Pgpep1, Pgrmc2, Phactr2, Phactr4, Phb1, Phb2, Phc1, Pheta1, Phf1, Phf11, Phf13, Phf2,
Phf5a, Phf7, Phka2, Phkb, Phlda1, Phldb3, Phlpp2, Phospho1, Phospho2, Phpt1, Phtf1, Phtf1os, Phyh, Phykpl, Pidd1, Pigb, Pigbos1, Pigg, Pigq, Pigt, Pigu, Pigw, Pigx, Pigyl, Pih1d1,
Pik3c2a, Pik3ca, Pik3r2, Pik3r5, Pikfyve, Pimreg, Pink1, Pip4p1, Pip4p2, Pip5k1b, Pira2, Pisd, Pisd-ps1, Pisd-ps3, Pitrm1, Pja2, Pkd2l2, Pkhd1l1, Pkn1, Pkn2, Pkp2, Pla2g15, Plaat1, Plagl1, Plau,
Plb1, Plcb3, Plcd3, Plcl1, Pld2, Pld3, Plekha8, Plekhg3, Plekhh1, Plekhj1, Plekhm1, Plekhm2, Plekhm3, Plgrkt, Plin3, Plk1, Plk4, Plod1, Plod3, Plp2, Plrg1, Pls1, Plscr3, Plxna3, Plxnb1,
Pmaip1, Pmpca, Pms1, Pnkd, Pnkp, Pnma8b, Pnpla8, Pnpt1, Poc1a, Poc1b, Pogz, Polb, Pold2, Pold4, Poldip2, Pole3, Polh, Poli, Poll, Poln, Polq, Polr1a, Polr1c, Polr1g, Polr1h,
Polr1has, Polr2a, Polr2e, Polr2i, Polr2j, Polr2k, Polr3b, Polr3f, Polr3g, Pomgnt1, Pomp, Pomt1, Pomt2, Pop1, Pop4, Pop7, Porcn, Pot1a, Pot1b, Ppa1, Ppara, Ppat, Ppcdc, Ppcs, Ppfia1,
Ppfibp1, Pphln1, Ppib, Ppig, Ppih, Ppil3, Ppil4, Ppip5k2, Ppl, Ppm1b, Ppm1e, Ppm1f, Ppm1l, Ppm1m, Ppme1, Ppp1r10, Ppp1r12a, Ppp1r12c, Ppp1r13b, Ppp1r14a, Ppp1r16a, Ppp1r35, Ppp1r3f, Ppp1r7, Ppp1r9b,
Ppp2r1b, Ppp2r2d, Ppp2r5b, Ppp2r5c, Ppp3ca, Ppp4c, Ppp4r3b, Ppp4r4, Ppp6c, Ppt1, Ppwd1, Pqbp1, Prcp, Prdx2, Prdx5, Prelid1, Prelid2, Prelid3a, Prelid3b, Prickle1, Prim2, Primpol, Prkaa2, Prkab1, Prkab2,
Prkaca, Prkag1, Prkag2, Prkar2b, Prkch, Prkci, Prkcq, Pkd1, Prkn, Prkra, Prkrip1, Prmt2, Prmt5, Prnp, Procr, Prorp, Prorsd1, Pros1, Proser2, Prox1, Prpf38a, Prpf4, Prpf40a, Prpf40b, Prpf4b,
Prpf6, Prr12, Prr3, Prrg2, Prss23, Prune1, Prxl2a, Prxl2b, Psen2, Psenen, Psma7, Psmb7, Psmc3, Psmc5, Psmd10, Psme2, Psme3ip1, Psmg1, Psph, Psrc1, Pstpip2, Ptcd1, Ptcd2, Tep1, Ptges3l,
Pgf, Ptgs1, Ptgs2, Ptk2, Ptk7, Ptov1, Ptpa, Ptpn12, Ptpn18, Ptpn21, Ptpn23, Ptpn3, Ptpn7, Ptprv, Ptrh1, Ptrh2, Ptrhd1, Pttg1ip, Pum3, Pus3, Pus7l, Pusl1, Pvalb, Pwp2, Pwwp2b,
Pxmp2, Pxmp4, Pygo2, Qars1, Qng1, Qsox1, Qtgal, Qtrt2, R3hdm1, R3hdm4, Rab10os, Rab11fip4, Rab11fip5, Rab15, Rab18, Rab19, Rab22a, Rab24, Rab2b, Rab35, Rab36, Rab39a, Rab3a, Rab3b, Rab3d,
Rab3ip, Rab40b, Rab40c, Rab42, Rab4b, Rab5if, Rab6b, Rab8a, Rab9b, Rabepk, Rabgap1, Rabggta, Rabl2, Rabl3, Rack1, Rad1, Rad50, Rad51ap1, Rad51c, Rad9b, Raet1e, Rala, Ralgapa2, Ralgps1, Ramac,
Ramp2, Ramp3, Ranbp1, Ranbp2, Ranbp3l, Ranbp6, Rangrf, Rap1gds1, Rapgef3, Rapgefl1, Rarg, Rars2, Rasa1, Rasa2, Rasa4, Rasgef1a, Rasgef1b, Rasgrp4, Rasl11b, Rasl12, Rassf6, Rassf7, Rb1cc1, Rbak, Rbbp4,
Rbbp5, Rbfa, Rbfox2, Rbl1, Rbm12b1, Rbm18, Rbm22, Rbm42, Rbm4b, Rbm6, Rbm7, Rbm8a, Rbpms, Rcan1, Rcan3, Rce1, Rcor1, Rcor3, Rcsd1, Pan2, Reck, Recql4, Rel, Rela, Relch,
Rell1, Reps2, Retreg1, Retreg3, Rev1, Rexo1, Rexo4, Rexo5, Rfc4, Rflnb, Rftn2, Rfx1, Rfx3, Rgcc, Rgl1, Rgs1, Rgs10, Rgs12, Rgs13, Rgs2, Rgs7, Rhbdf1, Rhno1, Rhobtb3, Rhoc,
Rhod, Rhou, Ric1, Ric8a, Ric8b, Rictor, Rida, Rimkla, Rin3, Ring1, Rinl, Riok3, Ripk1, Rlbp1, Rmdn1, Rmi2, Rmnd1, Rmnd5b, Rmp24, Rnase6, Rnaseh2a, Rnaseh2b, Rnasel, Rnd1, Rnd2,
Rnd3, Rnf113a1, Rnf113a2, Rnf114, Rnf121, Rnf123, Rnf13, Rnf139, Rnf144a, Rnf145, Rnf146, Rnf166, Rnf170, Rnf182, Rnf185, Rnf20, Rnf214, Rnf34, Rnf40, Rnft1, Rngtt, Rnh1, Rnls, Rnmt, Rnpc3,
Rnps1, Rock1, Romo1, Rp2, Rpa1, Rpa3, Rpap2, Rpap3, Rpf1, Rpl14, Rpl4, Rpl7, Rpl7a, Rplp1, Rprd2, Rps12, Rps19bp1, Rps21, Rps25, Rps27a, Rps27l, Rps5, Rps6ka2, Rps6ka4, Rps6kb1,
Rps6kb2, Rps6kc1, Rpusd1, Rpusd3, Rpusd4, Rrad, Rragb, Rragc, Rrm2, Rrm2b, Rrp36, Rsl1d1, Rsph3a, Rsph3b, Rspo3, Rspry1, Rsu1, Rtf2, Rtkn2, Rtl5, Rtn2, Rtn4r, Rtp4, Rundc1, Runx3,
Ruvbl2, Rwdd1, Rwdd2a, Rwdd4a, Rxrb, Rybp, Sacm1l, Safb2, Sall3, Samd10, Samd14, Samm50, Sanbr, Sap30l, Sapcd1, Sarm1, Sars2, Sart1, Sass6, Saxo6, Sbf1, Sbk1, Sc5d, Scaf1, Scaf8,
Scamp5, Scand1, Scaper, Scarna2, Scfd1, Sclt1, Scn1b, Sco2, Scrib, Scrn3, Scyl3, Sde2, Sdf4, Sdha, Sdhaf1, Sdhaf2, Sdhc, Sdk2, Sdr39u1, Sec16a, Sec22a, Sec23b, Sec24b, Sec24c, Sec31a,
Sec61b, Secisbp2, Selenof, Selenoi, Selenok, Selenom, Sema3g, Sema6c, Septin11, Septin2, Serac1, Serf1, Serhl, Serinc5, Serpinb6a, Serpinb9, Serpine2, Serpini1, Sertad2, Sertad3, Sesn3, Setd1a, Setd2, Setd3, Setd4,
Setd7, Setmar, Aig1, Wbp4, Sf3a2, Sf3b1, Sf3b4, Sf3b6, Sfrp2, Sft2d1, Sfxn2, Sfxn3, Sfxn5, Sgcd, Sgk3, Sgo1, Sgsh, Sgta, Sh2b1, Sh2d1b1, Sh3bp1, Sh3yl1, Sharpin, Shc1, Shc4,
Shcbp1l, Shf, Shisa4, Shisa5, Shisal2b, Shoc2, Shpk, Siae, Siah1a, Siah1b, Sil1, Sir2l1, Sirt2, Sirt3, Sirt4, Six5, Ska2, Skap2, Skic2, Skic3, Skil, Skp1, Slamf6, Slamf9, Slc10a3,
Slc10a7, Slc11a2, Slc12a9, Slc13a5, Slc14a1, Slc15a3, Slc16a13, Slc17a5, Slc18a1, Rfc1, Slc19a3, Slc20a1, Slc22a17, Slc22a5, Slc25a1, Slc25a10, Slc25a12, Slc25a14, Slc25a15, Slc25a16, Slc25a23, Slc25a27, Slc25a28, Slc25a30, Slc25a32,
Slc25a35, Slc25a39, Slc25a40, Slc25a42, Slc25a45, Slc25a53, Slc26a11, Slc26a6, Slc29a1, Slc29a2, Slc2a4, Slc2a8, Slc30a7, Slc31a1, Slc33a2, Slc35a1, Slc35a2, Slc35a3, Slc35a4, Slc35d1, Slc35d2, Slc35e1, Slc35e3, Slc35f5, Slc35f6,
Slc36a1, Slc38a12, Sat2, Slc38a6, Slc38a9, Slc39a10, Slc39a11, Slc39a13, Slc39a9, Slc41a3, Slc44a1, Slc46a3, Slc49a4, Slc4a1ap, Slc4a8, Slc52a2, Slc66a3, Slc67a1, Slc68a1, Slc6a8, Slc7a6os, Slc7a7, Slc9a5, Slc9a6, Slc9a8,
Slc9b2, Slc9d1, Slf1, Slfn9, Slk, Slmap, Sltm, Slx9, Smad2, Smad3, Smad4, Smarcc1, Smarcc2, Smarcd1, Smg7, Smg9, Smim10l2a, Smim15, Smim30, Smim43, Smkr1-ps, Smox, Smpd2, Smtn, Smug1,
Smurf1, Smyd2, Smyd4, Snap23, Snap47, Snapc2, Snf8, Snhg18, Snhg8, Snora17, Snora21, Snora24, Snora3, Snora7a, Snord104, Snord116l2, Snord32a, Snord38a, Snord42b, Snord58b, Snord65, Snord68, Snrnp200, Snrnp25, Snrnp27,
Snrnp35, Snrnp40, Snrpc, Snrpg, Snupn, Snx14, Snx17, Snx24, Snx29, Snx4, Acat2, Son, Sord, Sort1, Sos2, Sp100, Sp4, Spa17, Spaca9, Spag1, Spag4, Spag5, Spag7, Spag9, Spast,
Spata6l, Spata7, Spdl1, Spdya, Spef1, Spg11, Spg7, Spice1, Spink10, Spink5, Spint2, Spmip4, Sppl2b, Sprtn, Spry4, Spryd3, Spryd7, Spsb2, Spsb3, Spta1, Sptb, Sptlc2, Srbd1, Srcin1, Add1,
Srp19, Srp72, Srpk2, Srpra, Srrm1, Srsf6, Ss18l1, Ssbp1, Ssbp2, Ssbp4, Ssh2, Ssmem1, Ssna1, Ssr4, Ssx2ip, St13, St3gal4, St3gal5, St6galnac3, Stag1, Stam, Stam2, Stambp, Stamos, Stap1,
Stap2, Stard10, Stard13, Stard3nl, Stard4, Stard6, Stat2, Stat5b, Stau2, Stbd1, Stim1, Stk11, Stk11ip, Stk16, Stk26, Stk32c, Stk35os1, Stkld1, Stn1, Stox1, STRA13, Stradb, Strn, Stt3a, Stx12,
Stx16, Stx17, Stx18, Stx1a, Stx3, Stx4a, Stxbp4, Stxbp5l, Sugp1, Sugt1, Sun1, Suox, Supt20, Supt3, Supt4a, Surf1, Surf2, Surf6, Sv2a, Swi5, Syf2, Syk, Syn2, Syncrip, Syne2,
Syne3, Syngr1, Synj2, Synpo, Synpo2, Synrg, Syp, Sypl1, Szt2, T2, Tab3, Tacc3, Taf1, Taf12, Taf15, Taf1b, Taf2, Taf3, Tanc2, Taok3, Tap1, Tapt1, Tarbp2, Tars3, Tatdn1,
Tatdn3, Tbc1d10c, Tbc1d12, Tbc1d13, Tbc1d16, Tbc1d19, Tbc1d2, Tbc1d24, Tbc1d2b, Tbc1d32, Tbc1d7, Tbc1d8, Tbcb, Tbccd1, Tbce, Tbck, Tbl1x, Tbl1xr1, Tbl3, Tbrg3, Tbx6, Tc2n, Tcaim, Tcea2, Tceal1,
Tceal9, Tceanc, Tcerg1l, Tcf19, Tcn2, Tcp11l2, Tdrd3, Tecpr1, Tef, Tefm, Ten1, Polk, Tent5b, Tepsin, Terf2ip, Tert, Tex13b, Tex2, Tex9, Tfb1m, Tfb2m, Tfcp2, Tfcp2l1, Tfdp1, Tfdp2,
Tfpt, Tgfb3, Tgfbr1, Tgfbr3, Tgfbrap1, Thap1, Thap6, Thap7, Them4, Thg1l, Thnsl1, Thoc1, Thoc6, Thra, Thsd1, Thyn1, Tiam2, Tigd3, Timcc, Timm10b, Timm21, Timm29, Timm50, Timmdc1, Timp2,
Tinf2, Tjp2, Tlk2, Tll2, Tlr3, Tlr6, Tm9sf1, Tm9sf2, Tm9sf3, Tma7, Tmcc1, Tmco1, Tmco4, Tmed1, Tmed3, Tmed5, Tmed7, Tmem100, Tmem106a, Tmem106c, Tmem107, Tmem120a, Tmem120b, Tmem121b, Tmem125,
Tmem126b, Tmem127, Tmem128, Tmem144, Tmem147, Tmem151a, Tmem163, Tmem167, Tmem167b, Tmem170b, Tmem176a, Tmem176b, Tmem179b, Tmem184b, Tmem19, Tmem203, Tmem208, Tmem209, Tmem218, Tmem220, Tmem221, Tmem223, Tmem230, Tmem232, Tmem234,
Tmem237, Tmem242, Tmem25, Tmem33, Tmem41b, Tmem42, Tmem43, Tmem44, Tmem50a, Tmem51, Tmem51os1, Tmem53, Tmem63a, Tmem65, Tmem67, Tmem68, Tmem71, Tmem74, Tmem87a, Tmem87b, Tmem9b, Tmie, Tmsb15b1, Tmsb15l, Tmt1a,
Tmtc4, Tmx1, Tmx2, Tmx3, Tnfaip1, Tnfaip6, Tnfaip8l1, Tnfrsf11a, Tnfrsf13c, Tnfsf10, Tnfsf13b, Tnfsf15, Tnip2, Tnk2, Tnks2, Tnni2, Tnpo2, Tnpo3, Tnrc6b, Tob1, Toe1, Tom1l2, Tomm40, Tomm6, Tomm7,
Tomt, Tonsl, Top1mt, Tor1aip1, Tor1aip2, Tox, Lcp1, Tpcn1, Tpd52, Tpd52l2, Tpgs2, Tpk1, Tprg1l, Tprkb, Tpst2, Trak2, Trappc11, Trappc3, Trappc6a, Trappc8, Trappc9, Trdmt1, Triap1, Trim30a, Trim62,
Trim65, Trim68, Trim9, Trip12, Trip13, Trmo, Trmt10a, Trmt10b, Trmt112, Trmt2a, Trmt44, Trmt5, Trmt6, Troap, Trp53, Trp53bp1, Trp53bp2, Trp53i13, Trp53inp1, Trp53inp2, Trp53rkb, Trrap, Tsc2, Tsen2, Tsen34,
Tsku, Tsn, Tspan17, Tspan31, Tspan4, Tspo, Tspyl2, Tspyl3, Tsr1, Tsr3, Tssk6, Ttk, Ttc12, Ttc13, Ttc14, Ttc17, Ttc19, Ttc27, Ttc28, Ttc32, Ttc38, Ttc39a, Ttc7, Ttc8, Ttf2,
Ttl, Ttll1, Ttll13, Ttll7, Ttll9, Ttyh3, Tubb2a, Tubb2b, Tubb3, Tubb4b, Tube1, Tubgcp2, Tubgcp5, Tufm, Tuft1, Tulp3, Tulp4, Tut1, Tvp23b, Twf2, Twnk, Txn2, Txndc16, Txndc17, Txnl4b,
Txnrd3, Tyrobp, Tyw1, Tyw2, Tyw3, Tyw5, U2af1l4, U2af2, U2surp, Uap1l1, Uba5, Uba6, Ubac2, Ubald1, Ubap1, Ubap2l, Ubash3b, Ube2b, Ube2d-ps, Ube2k, Ube2n, Ube2q1, Ube2r2, Ube2t, Ube3b,
Ube4a, Ubfd1, Uba52, Ubl7, Ublcp1, Ubn1, Ubr4, Ubr7, Ubtd1, Ubtd2, Ubxn1, Ubxn2a, Ubxn6, Ubxn8, Uevld, Ufd1, Ufsp2, Ugdh, Ugp2, Umad1, Unc45a, Unc50, Unc5c, Upf2, Upf3a,
Upk3b, Uqcc2, Uqcc5, Uqcr10, Uqcr11, Uqcrh, Urm1, Uros, Usb1, Usf2, Usp18, Usp20, Usp21, Usp27x, Usp28, Usp3, Usp32, Usp4, Usp43, Usp46, Usp5, Utp14a, Utp15, Utp20, Utp4,
Utp6, Uvssa, Uxs1, Uxt, Vamp1, Vamp4, Vamp5, Vangl2, Vash1, Vash2, Vat1, Vax2, Vcf1, Vcl, Vdac1, Vgll3, Vim, Vipr2, Vma12, Vma21, Vma22, Vmac, Vmn2r29, Vmp1, Vps13c,
Vps18, Vps25, Vps26a, Vps26b, Vps26c, Vps29, Vps33b, Vps35, Vps37a, Vps37d, Vps4b, Vps50, Vps51, Vps53, Vps9d1, Vrk1, Vwa8, Wars1, Wars2, Was, Wasf1, Washc1, Washc2, Washc5, Wbp2,
Wdr1, Wdr11, Wdr17, Wdr19, Wdr25, Wdr3, Wdr31, Wdr35, Wdr41, Wdr45, Wdr46, Wdr54, Wdr55, Wdr6, Wdr62, Wdr73, Wdr74, Wdr77, Wdr81, Wdr83, Wdr90, Wdr93, Wdsub1, Wfs1, Whr1,
Whrn, Wipf1, Wipf2, Wipi1, Wipi2, Wiz, Wnk2, Wnk4, Wnt10a, Wnt11, Wrap73, Wwp1, Wwp2, Xab2, Xaf1, Xk, Xkr5, Xlr3a, Xpa, Xpo4, Xpo5, Xpo7, Xrcc1, Xrcc2, Xrcc4,
Xrcc6, Xrn1, Xrn2, Yaf2, Yars1, Yeats4, Yes1, Yif1a, Yipf1, Yipf2, Yipf3, Yju2, Ypel1, Ypel4, Ythdc2, Ywhaq, Zbed4, Zbed5-ps, Zbed6, Zbp1, Zbtb11os1, Zbtb12, Zbtb14, Zbtb2, Zbtb22,
Zbtb24, Zbtb26, Zbtb3, Zbtb37, Zbtb39, Zbtb44, Zbtb45, Zbtb46, Zbtb49, Zbtb6, Zbtb7a, Zbtb8os, Zbtb9, Zc2hc1c, Zc3h10, Zc3h18, Zc3h3, Zc3h8, Zc3hc1, Zc4h2, Zcchc18, Zcchc9, Zcrb1, Zcwpw1, Zdhhc1,
Zdhhc13, Zdhhc14, Zdhhc16, Zdhhc17, Zdhhc2, Zdhhc24, Zdhhc3, Zdhhc4, Zdhhc5, Zdhhc7, Zdhhc8, Zeb1os1, Zer1, Zfand1, Zfand3, Zfand4, Zfat, Zfhx2, Zfp1, Zfp1005, Zfp1006, Zfp1008, Zfp119b, Zfp128, Zfp13,
Zfp133-ps, Zfp142, Zfp146, Zfp169, Zfp174, Zfp182, Zfp184, Zfp213, Zfp229, Zfp235, Zfp260, Pex1, Zfp266, Zfp27, Zfp276, Zfp28, Zfp300, Zfp316, Zfp318, Zfp319, Zfp324, Zfp341, Zfp345, Zfp358, Zfp369, Zfp36l1,
Zfp382, Zfp384, Zfp385a, Zfp389, Zfp39, Zfp395, Zfp407, Zfp408, Zfp420, Zfp422, Zfp426, Zfp429, Zfp444, Zfp458, Zfp459, Zfp46, Zfp511, Zfp512, Zfp512b, Zfp513, Zfp523, Zfp526, Zfp532, Zfp534, Zfp551,
Zfp560, Zfp563, Zfp574, Zfp579, Zfp580, Zfp59, Zfp595, Zfp597, Zfp599, Zfp607a, Zfp607b, Zfp609, Zfp619, Zfp637, Zfp639, Zfp641, Zfp65, Zfp653, Zfp661, Zfp664, Zfp672, Zfp687, Zfp688, Zfp689, Zfp69,
Zfp692, Zfp707, Zfp738, Zfp740, Zfp758, Zfp764l1, Zfp777, Zfp780b, Zfp781b, Zfp786, Zfp787, Zfp788, Zfp790, Zfp800, Zfp808, Zfp809, Zfp81, Zfp810, Zfp811, Zfp825, Zfp84, Zfp846, Zfp85, Zfp85os, Zfp866,
Zfp869, Zfp873, Zfp874a, Zfp874b, Zfp882, Zfp92, Zfp93, Zfp932, Zfp933, Zfp934, Zfp935, Zfp936, Zfp939, Zfp94, Zfp942, Zfp943, Zfp944, Zfp946, Zfp947, Zfp951, Zfp956, Zfp959, Zfp960, Zfp961, Zfp963,
Zfp964, Zfp975, Zfp976, Zfp983, Zfp994, Zfpl1, Zfr2, Zfx, Zfyve1, Zfyve16, Zfyve19, Zfyve21, Zgrf1, Zhx3, Zkscan6, Zmat1, Zmat5, Zmiz1, Zmiz2, Zmym2, Zmym5, Zmym6, Znrd2, Zpbp, Zpbp2,
Zpr1, Zranb2, Zscan20, Zswim2, Zswim3, Zswim4, Zswim5, Zswim6, Zswim7, Zw10, Zyx, Zzef1
